Organism: Homo sapiens
Source: Enrichr library Rummagene signatures
Set type: gene sets mined from supplementary tables of open-access papers
Resource: https://rummagene.com/

Labelled up (1435):
AGAP2 TGIF2 KCNK7 CLPS HAUS5 BTRC DEFB103A SNTB2 ADIG USP4 AGPAT3 USP22 ABCA4 LONRF1 ADRA1D SNTB1 CCDC22 EVX1 METRN MAPK8IP1 CCNJ GABRB3 ANKRD24 NPB LRRC45
PDE1B CIZ1 CABP1 ANKS1B PTGES2 NES KCNC3 KHDC3L DNAJC4 SLC12A3 TRIM49C TULP3 NR2E3 ATP8B3 TTC39A ZNF688 NECTIN2 EEF1A1 RDH16 NUDT16L1 APC2 SFXN4 FOXA3 BOK COX5B
SCN2B WDR97 FCN2 ZNF707 LIMS2 DUSP1 FOXD4L4 FFAR1 SLC6A11 RIN3 CGB3 BCAP29 FAF1 PLCH1 B3GALT6 TPTEP2-CSNK1E PSG8 DNPH1 RAB29 F10 SSTR5 LYPLA2 ATP5MC3 BMP7 HMGB2
ZNF708 EMILIN2 KRT73 CELA3B PTPRS CHPF PHLDB3 CNOT2 KIAA0319 SFRP1 DNAJC1 PCSK7 KRT19 TCEA2 RAB42 APOBEC3B DCC PELI3 SIRT2 ATAD3C SIVA1 NRK TMOD1 CPLANE2 POU6F1
FAM110D NEIL1 RAB35 TINAGL1 FOXO4 SSC4D PLEKHA8P1 DYNC1H1 MAP4 PAWR INSRR HSPA12B ELMOD3 BLVRB SLC37A1 HIGD2A UCN SSNA1 SCNN1A LILRA3 RSPO1 IRF4 PTP4A3 DAZAP2 TRPM8
MCEE FAM53C KCTD2 KNG1 PSMD13 WAS XAB2 CYP2D7 CAMK2B APOM TRPV6 ZNF284 CLCF1 KRT85 RPL38 GPRC5B GIMAP1 MAGEA6 CYP11B1 HBEGF NPAS1 BEST1 MIDN CBY2 SPI1
ACAP1 SIM2 SPOCK2 HNF4A DOCK6 CHTOP FFAR3 AFMID PIK3R2 MAP1LC3A NUP62 POU4F1 DPYS ZBTB47 MUC20 TRIM54 CRB3 FXR2 SHANK1 ANKRD6 ORAI2 HS3ST1 SIX6 POLR1H CADM4
ATP4A NNT SACK1C PDGFRA HAX1 NOP56 TLN2 PSG4 ZNF490 NGB VSIR NOS2 ZNF728 LYZL1 RPL27A CYTH3 SAP30L PLA2G4F TBL1X ZNF646 PPP2R2C TRAF2 ARL6IP4 SCT TREX2
DPT NUDT16 CCR6 GPI FOXD2 CFC1 TRIM51G NEUROG1 PFDN4 N4BP2L1 KCNC2 VIPR2 SORBS3 ATE1 SPTSSB ANKRD40 IFI27L1 LAT RAB6C SMG5 ZNF710 CGB8 PAOX TSLIG3C KLF16
RETN NUP210 TNFSF14 RASL10B VSIG2 CBX1 PXMP4 SSR2 GTPBP1 MYL10 ACAA2 ADAMTS10 NEDD8 DENND2A MAGEA3 RANBP3 LDLR DDX54 RHPN1 IL1RAPL1 MUC3B RPL37A KCTD15 PCM1 PIGR
DLG1 ECSIT LILRA1 ANKRD2 SLC66A2 NUP88 SULT4A1 CDH23 SLC26A1 NUTM2A SGTA MUC17 ALPI MACROD1 CGB7 GSK3A TRIM15 ETNK2 FHIP2B SZRD1 CYP2A13 LEF1 PDLIM4 TMEM259 PTBP3
DBP SRARP DRC3 KCNK10 RANBP1 DCDC2 ASB1 SMAD6 MEF2D LRATD1 CCDC28B UGT3A2 AVPR1A GATA6 KLHDC4 DNAJC8 LIN37 ADCY1 ITGA2B SF3A2 TRIM17 TRIM63 DMTN MAPK8IP3 RORC
PRSS27 NCKIPSD TBL1Y TNFRSF10B CALML5 ABHD16A NUTM2D SHB TBX3 ARHGAP9 DDX51 SNX8 SLC35E2B LOXL2 ZIC1 SPTBN4 DEFB1 A4GALT BTG2 NPRL2 DCAF4L1 CGB5 DAPK3 OGG1 RAI1
UBE2H ICMT GTSE1 ST8SIA4 SRPX2 ADAMTSL2 BBC3 MAGEA4 H4C13 SLC35C1 ZNF335 RUSC2 PPP1R15A KRT74 UGT3A1 EGR1 MSC PLXNA4 OGDHL PWP2 PMEL NMRK2 CAVIN2 SLC35E2A ZNF718
HTRA2 CACNA1G MAGEA9B PARVB ELAVL3 STARD10 F2 PRG2 CACUL1 ZNF221 H2AC19 WDR53 TSHZ2 C4B_2 MYO19 FMN2 GPR4 ADRA2B RAB40C GPR20 TRAF7 OBP2B HK2 UCKL1 UROC1
RAB6A TRIM49D1 NUDT22 NUCKS1 ZNF205 MYH13 DNASE1 SLX1B SLC28A1 VSTM2L REV3L SMTNL1 LILRA2 EHMT2 VSTM4 PTGER1 ATAD3A NPNT MRPS12 RPS12 LZTS1 OSGIN1 ADAP1 RGMA CYRIB
FCHO1 PIK3R5 TRRAP NRG1 INPP5D MAGEA9 PIK3CD ICAM2 OBSL1 SLC60A1 CES1 WNT7B TYROBP FGF5 RCC1 USP49 BBOF1 RASGRP2 GJC2 PGA5 LMNA KCTD17 CYP11B2 PDPK2P BIN1
H4C14 PSG1 RER1 KMT5C H1-7 KCNAB2 ADARB1 TLX2 MYDGF MMP24 GFPT1 CELF4 PPP2R2B OTUB1 TFPI CDKN1C CTAG1B ARHGAP33 SLC25A5 FGF21 ATP2B2 FKBPL COMMD10 KNL1 SIL1
CPXM1 PIK3C2A H4C16 TPM1 MPPED1 MAP2K5 SLC25A19 GRAMD1A KCNQ2 S1PR4 CACNA1A USP51 ARHGAP30 PCBD1 AGRN ZDHHC22 FCRL5 KIFC1 AKAP8L SOCS1 PPIB TRDN STMN2 RHEB EEF1A1P5
STOX2 IBSP SLC39A8 HINT3 CACNA1I DOK6 NAGLU DYNLRB1 HOXA3 CEACAM5 NRF1 PLN PPP6R2 DBH MAST2 AMACR LRRC43 HTR7 RNF151 SLCO2B1 REXO1 WNK2 KLHL29 ZNF726 POLR2J
ZCCHC3 TRARG1 FGD3 TSHZ1 RPS20 PSG9 DEFB103B PPP2CB MYORG PDE6B BCAS1 APOL6 MTMR10 ICA1 TULP1 TACSTD2 SLC17A1 POLR2J2 SSTR1 HRH3 ARHGAP23 TM4SF20 EIF3L HIC2 RNF187
GPRC5C KCNC4 GOLGA2 KCTD5 HIF1AN LYZL4 PTMA CHRD IL12RB1 GDF15 WNT9A H4C12 AKNA SFTPC PDE4A KRT7 PTH1R U2AF2 MRPS26 XCR1 CAMK2D JUND APBA3 BTBD2 CYP1A2
DCAF4L2 TWF2 EPS15L1 ZBTB7B ADAM33 SLC16A11 CRX MAGEA10 PITPNC1 PGLYRP1 SPATA25 ARPC4 FOS NOP53 TRIM31 HTR2A EEF1D H4C15 KCTD19 L3MBTL1 ARAP1 CAPN15 BRF1 TCF15 KCNE4
PTPN5 GALNT17 DDX3Y TFPT FOXD4L1 DLL4 SUFU MMAB CITED2 MBP ZNF716 SPSB4 CCN1 CHMP6 CYB5R3 ELOVL5 ARMC9 KLHL14 MAP2K3 VPS9D1 H4C5 RBPMS TIMP3 YBEY ZFHX3
CD151 CELA3A SYNGAP1 FCN1 TNFSF13 MYB LTBP4 ARFRP1 TNNT2 CD80 MYCN TNFRSF19 MAZ MAPRE3 NEUROG3 NACC1 SYNM SLC7A10 RUNX3 MR1 MATK HKDC1 ANKMY1 EEF1A2 FLII
EIF3F COL1A1 MAPT RRP1 SFXN5 CD44 NAV2 PGPEP1 LILRB1 ALKBH7 GPR150 DNMT3L DHRS7 VMO1 SEC14L4 SCAND1 CAMK1 TMEM43 ALDH1B1 H2AX SNPH TPM2 RGS14 CAMTA1 C1QA
COQ8B AKR1C1 SLC6A8 OPN1MW MUC3A ATOH8 HSF1 PTPRA RRAD SNTA1 L2HGDH PPP1R14B EIF5A PALM2AKAP2 SPAG16 NUTM2F TK2 CYP19A1 RNF207 DHX34 DPP4 DNAH1 ZNF117 TCL1B PARVG
TMCC2 RPL36 SUPT3H AMDHD2 IFI27L2 SCARA5 PDZD7 HGSNAT TNPO2 MRGPRF TFR2 IBA57 MOBP SLC6A2 ARHGDIG FKBP8 APOC3 NIBAN1 CCR1 OPN1MW3 LARP1 RAB6D BASP1 LILRB5 NFATC1
FBXO31 GUSB NOVA2 PPP6R1 ZNF653 STOX1 CPSF4 TONSL F11 EMILIN1 VPS33A TOMM22 SOCS3 FAAP20 ZKSCAN5 FARP1 CDKN2D AAMDC SLC13A2 FURIN ZNF420 FOXP3 CXCR5 NSL1 SHARPIN
DLL3 GP9 P2RX3 TAL1 ASIP FOXD4 CLCNKB KCNF1 GRK6 GPD1 NTN3 CD99L2 FBXO2 LAMA2 PNCK RPL27 PNMT OTOR PPP1R12C DXO SLC43A2 CCDC80 MAPK8IP2 TRIM24 CD300A
CDH22 GNL1 RPL37AP8 PTOV1 NUDT1 C4A TMEM63A MRPL9 PCDH1 RPS11 MMP16 OPN1MW2 ACTN1 KCNN3 NAPSA SEMA6B GFER AGFG2 IGF1 CCN5 DCAF11 SCAMP4 PITX3 METTL27 KCNIP3
MAG PDK2 CCDC185 SDF2L1 SRL HLA-DQB1 TBX5 EHMT1 POLRMT LSM14B CLN6 PNPLA7 TRIM64C ZCCHC14 CEACAM4 AKR1C4 RAG1 MAPK4 MUC4 MYOG CSRNP1 DCN GRIN2C KCNH2 H4C6
EFEMP1 TPSB2 PHPT1 SRC TMIE CEACAM1 LRRC74A ZNF467 CTNND2 AMN PHYHIP RAD52 AGTR2 TRIM64 ARVCF APOBEC3H OXCT2 GAREM2 GABARAPL3 IL17C PAFAH1B2 EGLN2 NDUFAF7 PWWP2B ETV2
C4B CD14 LMAN1L GPR162 CLDN23 HID1 FCRL3 ACSS1 NPPB EML2 FLOT2 ZNF414 PAK2 LRTM1 UBASH3B LYZL2 PTPRH WFS1 RMDN2 SLC50A1 CD8B2 LRRC71 ALPG NIPAL3 WDR19
ERBB4 MMD2 SOX1 ADAMTS16 PRDM6 SERINC2 RTP3 PACSIN3 GPATCH4 UNC13D TPSAB1 PDX1 RPS10 PRSS50 PCYT1B NIBAN2 APRT POLR2J3 HMX1 TRIM8 ANKRD11 LDHD IRAG1 TAF8 SRSF8
ZNF503 RRP12 TNFRSF8 CLDN6 RPL29 AMH GPER1 PVR GAMT SYDE2 CLDN9 ROBO4 GPC2 PDLIM7 EIF5AL1 ITPK1 CDAN1 POLD4 ATAD3B TNXA GRIK1 RIMS4 TSPAN12 FOXD4L3 MLXIPL
SLC22A6 BANP DTX3 HR DLG4 SCUBE1 MYH14 MRPL51 KCTD1 KLF9 TFRC CHST13 MYH7B FLT3LG TNFRSF10D AVPR2 TBXA2R ANKRD9 NCR3 HLA-DQB2 IDUA SLC11A1 ZFPL1 SCUBE3 LGR4
THAP3 ENOX2 PDE8A KLKB1 ALX3 TMEM37 SLIT1 B3GAT3 NYX ADAM11 SMG6 TOM1 NUDT4 ARHGEF15 UBTF UNC5B CYP2D6 HK3 SEMA6D PSG3 OPN1LW SKI TADA3 NCKAP5L UBE3B
KCNK4 EPN1 CHRNE PAPPA ZNF446 RBSN FAM117B ENTPD2 PREX1 SLC27A5 GPR161 MRPL28 FNDC5 OLAH ZNHIT2 HSD17B14 DOT1L DHX37 MYBL1 H4C2 RRBP1 GATA2 IRF2BP2 KANK3 LAMP3
TXNDC11 LMO1 MAGEA8 PPP1R1A TRIM49D2 ZFPM1 DCAF4 GAL3ST1 ADAMTS7 CES1P1 P3H2 ITGAL SLC25A4 ZNF732 ADRA2C C7 CRELD1 EVC AMER1 H2AC8 RPS6KB2 CAV2 HAAO GATAD2A UBE2J2
CTAG1A HNRNPA0 SPACDR APOBEC3F RGS6 MTRF1L GRIN1 H3-3A CPLX2 LILRB2 ZNF90 DOK4 TRIM43 CALR ARF1 TJP3 ADCY3 BPNT1 CPT1C GSG1 GAS7 DGCR6L CYP2A6 PARP10 FXYD1
TAS2R1 USP2 PRDM8 LCN6 BPNT2 AP3S2 NAA15 A1BG ITGB7 DRD2 ECI1 ALPP KIF26A APOL1 FGFR2 PRRC2A TRIM43B ATF5 RTN4RL1 GTF3C2 ST6GALNAC4 VRTN FBLN2 NCOR2 FAM3D
HRK CCL24 DNAH9 GDAP1L1 PLD4 RHAG ZNF595 BCAN SYNRG TSSK6 TACC2 TNFRSF10C FGD2 ZNF449 HBQ1 SEZ6L2 PARD6G MIB2 TIMM17B VWA1 DDX49 SYT6 TRIM64B ZG16 HAND2
CEACAM3 FCER1A IQCC CARD19 SPN NRDE2 CDK2AP2 OBP2A INSL3 CTSZ FXYD2 WWOX PIGQ SYVN1 ST3GAL3 TAF4 TRIM49B KCNH5 ITPKB ANO8 TM6SF2 TSPEAR APOBR NOL7 RCOR2
ZSWIM8 DEGS2 MUC6 RABL6 NKG7 FOXJ1 LRMDA LILRA4 CLEC14A KCNIP2 SMPD3 AKR1C3 GRM5 GMPPA FGL1 CLCNKA AURKAIP1 MATR3 CGB2 HSPA5 APOBEC3G CEACAM6 PRKCG TBCD PYGO2
H4C11 H4C8 RTKN GABARAPL1 PFDN6 UBE3A NKX6-2 CACHD1 CDC42 MVK BRMS1 DOK1 MARCHF10 ZNF358 NENF EXOC2 GJA4 ATP1A3 TASL FOXD4L5 CFC1B FGF8 GMFG DNM1 MNT
PYGO1 ADGRV1 GADD45GIP1 GABRA5 VPS37D NKX2-5 TTC22 TRIB3 GPATCH3 LRRTM1 GRAP2 SLCO4A1 APOBEC3D TPD52L3 SPAG8 CDKN1A PLPPR2 ZFYVE28 FGF18 KIF5C TMEM165 TNFRSF10A CACNG7 CHCHD5 CCL22
C8G NPPC PIEZO2 CCDC27 CNGB1 SARDH FGF22 RGS7 NTNG2 H4C4 OTOP2 H3-5 REC8 H4C1 NUTM2E CGB1 ARL4C BAIAP2L2 LYPD1 KCNJ5 NFATC4 CARD14 EXOSC5 SYDE1 CCL7
PLEKHG3 MYH11 RNF31 RTF2 FOXD4L6 GIPR ROR2 SUSD3 SNTG2 CELF3 FOXN3 CNIH2 PDCD5 CTF1 SHH REPIN1 UBE2B COL9A1 NEU2 INSL5 ALDH3B1 IL17RE BIRC7 NIBAN3 H2AC25
PKDREJ CRYGD HIF3A DYRK1B C2 CMKLR1 BHLHA15 SLC22A7 GDF1 COX6B2 LHX4 SLC12A9 IGFALS TRIM51 FARP2 GPR42 SPATA3 MAGEA11 PNPLA2 SELPLG MOG MRPL52 SLC7A1 PSCA TBX1
KLK4 RPS19 MAGEB18 CYLC2 AKR1C2 TNFSF9 AGPAT2 CFAP61 SLC29A2 CABP2 CCKAR RUBCN GABRD TMEFF2 TSPAN32 SORCS2 HNRNPM AZIN1 LHB CFB SPDEF LTBR CD7 FABP3 NUTM2B
XRCC1 IGFBP5 B3GNT6 CD6 POU2F3 DRC11 NDRG1 SCARF2 GLS2 ZNF182 ING5 BCL2 SDK1 BGN APOC4 RBM17 TFAP2B HIGD2B NGF ALPL DVL3 MAP2K2 CD8B FHL1 DNAJB8
LDB3 PGA4 PURA CARMIL2 NKAPL LILRA6 IFI27 EIF1 PRSS16 PPFIA3 AKAP4 ROM1 PQBP1 NKAIN4 ATP6V0E1 FGFR4 CIITA DPYSL4 TP53TG5 FAM3A NRIP2 HIC1 NUTM2G RPLP2 TNXB
CRIP1 PLEKHA8 RAD51C TEAD2 CYP2A7 SPACA4 BRSK1 KLK15 PCGF2 FKBP5 REM1 SYT12 TMEM45B H4C3 TNK2 MGAT2 MYLIP PRRT2 FLT4 SLX1A PDPK1 H4C9 PHLDA3 CLDN11 CCR10
FREM1 SLC9A5 SSBP4 SLC34A3 AGXT KLHDC3 PSG6 CORO1B MGAT3 SH3BGR APOC2 SBSPON FAM20C PSG7 MSRB3 PTAFR UBAP2L POMC EGFL7 BRD4 PCDHA5 CD84 CCDC9 MRPS18A APOL2
KLK1 H2AC4 MCEMP1 TRIM49 TRIM77 BHLHE22 GRIK5 RPL23A PAPSS2 SIRT5 DAND5 B4GALT1 ARL4D H2AC18 UPB1 CDH15 VEGFB DDR2 UBXN6 TAP1 ARID5A NEU4 NRROS DRC10 CEACAM7
ABLIM2 TNFRSF12A DOHH TNNT3 AOAH LGI4 ZNF880 GNAT1 CIB3 PGA3 SPACA3 NDUFV1 SLC12A4 SH3BP2 FBXO24 TRPM1 WASL ZNF696 COQ8A STK11 PTCD1 EZH1 ACRBP MSTO1 PRM3
WDR5 RNPEPL1 NFATC3 RGS12 DGCR6 ATP2B3 SYT5 SFTPB CSNK1E TPPP

Gene list: PMC2263127-pone.0001816.s002.xls-Terms With Genes Src Up Bild-Title
Study: PMC2263127
